Organism: Mus musculus
Source: RegNetwork

Targets (8):
Fgf10 Nkx2-5 Nppa Sall4 Smarca4 Vax2 Wnt2b Wwtr1

Regulator: Tbx5 (T-box 5)
